Transcription factor: MYOG (myogenin)
Species: Homo sapiens
Database: ChEA3, GTEx co-expression library
Content: the 300 genes whose expression follows the factor's most closely across GTEx samples

Co-expressed genes (300):
STAC3, CHRNB1, BEST3, RAPSN, KLHL41, MYF6, MYOZ1, CHRNA1, NEB, ANKRD23, CHRND, TRIM72, JSRP1, RYR1, TNNC2, TNNT3, SMTNL2, TNNI2, PPP1R27, CACNG6, MYOD1, MYF5, PRECSIT, MYBPC1, P2RX6,
SLN, LINC01372, TRDN, CHRNG, CACNA1S, MYL1, ANKRD39, LBX1, IP6K3, TMOD4, CACNG1, MYL11, PDLIM3, TRIM54, RPUSD4, TNNT1, CAVIN4, CYB5R1, BIN1, DUSP13B, UTP11, MYPN, CACNB1, MAPK12, SRPK3,
RAD23A, MYO18B, YIPF7, PROB1, LINC01563, DUSP29, LINGO4, POPDC3, PYGM, ASB5, PFKM, DDIT4L, USP13, LMOD3, CUTC, KLHL40, FHL3, CASQ1, UBAC1, TEAD4, PGPEP1L, TNNI1, OSBPL6, KCNJ11, ASB8,
KLHL30, SIX1, CA3, HJV, AMPD1, SIX4, MYBPC2, OBSCN, SYPL2, CAP2, ABLIM2, SPTB, DNASE1L1, ADSL, RNF123, MAMSTR, CAND2, CLTCL1, TMEM38A, PCNT, MAFA, ENO3, RTN2, PACSIN3, CAV3,
TTN, DCAF6, MYOT, PGM1, CHRNA10, ART1, YBX3, ASB16, MACROD1, CAPN3, JPH1, LRRC30, NRAP, RBM24, PAX7, TAF12-DT, KPNA1, SMTNL1, LINC01996, LRRC47, PRSS56, FXR1, PRKAG3, C10orf71, TPM3,
PTGES3L, PHKG1, MYBPH, CDNF, EYA4, SCN4A, SH3BGR, MNAT1, KPNA3, SLC8A3, TXLNB, MYO18A, OPTN, KCNA7, PDE4DIP, CKM, SCHIP1, SLC36A2, PRKCQ, AIMP2, XIRP2, C19orf47, CLCN1, CCDC43, LRRC38,
APOBEC2, RASA4B, FEM1A, MSS51, EGLN1, PDCD2L, MRLN, SLC29A2, NT5C1A, COQ8A, USO1, PCBD2, GAMT, RPP25L, RAB12, ASB10, BTBD1, TMEM233, VGLL2, MRPL14, STK25, ACVR2B-AS1, RPL3L, DUSP26, CUL4A,
ASB2, MUSK, ATP1B4, EFCAB7, CFAP61, HYAL4, SGCA, UBE2D4, GYS1, IDI2, PSMC1, CORO6, PLA2G4C, ECPAS, TMEM11, NAA50, MYLK2, HIF1AN, ITIH6, UNC45B, POPDC1-AS1, UBE2G1, CNBP, MTLN, KBTBD12,
PHTF2, CMYA5, EIF2B3, ACTA1, CUL5, NEU3, KEAP1, UBR3, PHKA1, KLHL33, MYL6B, EMC6, KPNA4, TRPT1, STYXL2, ADSS1, SAMM50, KLHL34, RWDD2B, FAM184B, NFE2L1, ASB12, RASA4, PITX3, GNPAT,
TMEM38B, CHMP1B, RPP14, DLEU1-AS1, PITX2, ALPK3, UCP3, LRRC2, UBE3A, MYADML2, TGFB2-AS1, TRIM32, FTCDNL1, PRPH2, EIF4E2, TRIM52-AS1, DGCR6, PYGO1, SEMA6C, ENDOG, PLCD4, LRRC20, GCFC2, OGFOD1, SMYD1,
BCL2L13, CCDC28B, BRF2, ZC3HC1, PRKAR2A, FBXO10, CLIP1, ATP2A1, C22orf39, ACTN2, TCEA3, STRN3, MIR1-1HG, TBX15, MRPS18A, LINC02308, LINC02541, PPDPFL, NIPSNAP2, PRKAB2, PSMD7, SAR1B, CTDNEP1, LINC02408, MYOZ3,
ATP2A1-AS1, NAA30, PSMD3, TADA2B, ADRM1, RRAD, PRRT3-AS1, GMPR, ART3, PKIA, FLII, ZYG11B, CACNA2D1, PLAA, LRRC39, DHRS7, FKBP3, COPS4, DEPTOR, AK1, TBX1, PHKB, METTL22, GLRX, VPS4A
